Transcription factor: ZKSCAN4 (zinc finger with KRAB and SCAN domains 4)
Species: Homo sapiens
Database: ChEA3, GTEx co-expression library
Content: the 300 genes whose expression follows the factor's most closely across GTEx samples

Co-expressed genes (300):
POC5, ZNF20, C3orf38, DUS2, LRR1, ZNF200, CPSF3, CNOT10, ASTE1, TBP, TMPO-AS1, EXOSC3, TDP1, HARBI1, GLE1, ZNF646, R3HCC1L, DSN1, RPP38, TACC3, NUP62, FANCD2, SETDB1, ADAT1, WDR53,
CNTRL, GCC1, MOCS3, EHD1, ZNF707, VCF1, FAAP24, HAUS8, HYLS1, TOE1, CSTF1, POC1A, DBF4, ASF1B, SUPT20H, EXOSC9, ATRIP, NAIF1, GEMIN6, MEI1, RAE1, CSNK1G1, MTX1, NUP214, CDC25C,
DNAJC14, PPP1R35, ZNF830, ZNF101, DUSP18, FBXO43, SENP1, SUV39H2, MSL3B, CCNB2, LINC00494, TOPBP1, PIGV, HROB, AMDHD2, RALGPS2, ZNF829, CEP135, POLG2, LYAR, TEX22, AUNIP, FDXACB1, TTI2, CMTM1,
NUDT1, KIAA0586, CDCA5, DDX39A, C4orf46, TAF5, CCDC18, IFT70B, NEK2, UBN1, ZNF574, ZBTB32, FANCA, KIF15, SLC38A9, MED26, POLR3C, SPDYE1, DDIAS, NUF2, KNTC1, CDC25A, EDRF1, GPANK1, APH1B,
CCDC77, RAD51, ARID3A, VRK1, MEPCE, CDCA2, RFWD3, NOXRED1, KPNB1, PLK4, ITPRIPL1, PRMT2IP, ZNF490, ZBTB39, ZSWIM3, TSSK4, DAXX, TFAM, ZNF124, SGO2, BRIP1, C6orf163, ZWILCH, C2orf42, C18orf54,
ZNF766, CDC45, FIRRM, BUD13, KLHL12, POLH, TPR, TTK, ARRDC5, CATSPER1, GINS1, RNFT1, FANCM, MTFR2, MIR3150BHG, POLR2D, HOMEZ, CENPU, HASPIN, PTTG1, PBK, MTHFSD, ZNF264, EDC3, KIF27,
MRGBP, LINC01531, H3-5, SIRPD, FANCI, NUP155, YBEY, NLRP7, SLC26A8, POLD3, KIF2C, MED7, ACTL6A, APOBEC3C, DTL, RAD51D, LINC01685, MIEF1, ABHD16B, KIF18A, NCAPH, PKMYT1, ZNF18, CCDC138, BAZ1A,
BUB1, SPAG5, RALY-AS1, INTS7, SUSD3, UTP18, ZNF557, MIS18A, TRIP12, CTR9, SWT1, GPR18, USP1, RMI1, FAM209A, RAD17, KNL1, ZNF473, GTF2E1, JPT1, BUB1B, HVCN1, KPNA2, CCDC61, HENMT1,
MMS22L, CFAP92, EME1, FAM209B, FIP1L1, COIL, UBE2J2, ISG20L2, EGLN2, VRK3, ZNF624, CCDC150, BRAP, SYCE2, CCDC97, SMC6, APOBEC3F, NUP50, FAM238A, CNTD1, CNOT1, KATNA1, SETX, SLC22A16, TROAP,
ANKMY1, LACTB2-AS1, ANKRD61, CWF19L1, CEP152, SOFU1, CKS2, PPP6R1, RNF138, TRIM13, SPATC1, DNAH8, CDKN3, PLK1, METTL13, ZNF546, PMS1, G2E3, EZH2, CDCA8, C10orf88, TIMD4, CBL, DCAF15, INTS6-AS1,
MSL2, C12orf42, METTL23, UIMC1, SMPD2, LRRIQ3, RNF32, ZSCAN29, ZNF85, TSSK3, ZNF563, PAOX, CRLF3, HAUS6, RPGRIP1, TESMIN, LRCH4, ZC3H10, SASS6, ATP6V1E2, ARID3B, ESCO1, CEP76, DDX20, ASB7,
POLR1B, TCF3, NUP98, ZBTB3, TBL2, GMPS, CMTM2, CENPH, TRIP13, CDK12, GLB1L, ATF7IP, VPS33A, UVRAG-DT, ANKRD13A, ATP8B3, TIPIN, TOR2A, SAYSD1, RNF139, USP32, C11orf65, SPMIP4, ZNHIT2, ZMYND15
